Organism: Candida albicans SC5314
Source: Gene Ontology annotations
Aspect: biological process
Evidence codes: IEA electronic annotation

Genes annotated directly (2):
- CDC28 (cyclin-dependent serine/threonine-protein kinase): acts upstream of or within, IEA
- CDC4 (SCF ubiquitin ligase complex subunit): acts upstream of or within, IEA

GO term: negative regulation of mitotic DNA replication initiation
Any process that stops, prevents or reduces the frequency, rate or extent of DNA replication initiation involved in mitotic DNA replication.
Identifier: GO:1903467
Synonyms: down regulation of DNA replication initiation involved in mitotic cell cycle DNA replication; down regulation of DNA replication initiation involved in mitotic DNA replication; down-regulation of DNA replication initiation involved in mitotic cell cycle DNA replication; down-regulation of DNA replication initiation involved in mitotic DNA replication; downregulation of DNA replication initiation involved in mitotic cell cycle DNA replication; downregulation of DNA replication initiation involved in mitotic DNA replication
Parent terms: is a negative regulation of DNA-templated DNA replication initiation; is a negative regulation of mitotic cell cycle DNA replication; is a regulation of mitotic DNA replication initiation
Regulates: negatively regulates mitotic DNA replication initiation
